Erythrocyte Amp Deaminase Deficiency
Rattus norvegicus, Rat Genome Database disease ontology annotations

Identifier: DOID:9006043
Synonyms: AMPD3-RELATED CONDITION
Parent terms: is a muscular disease
Evidence codes: ISO sequence orthology

Genes annotated directly (1):
- Ampd3 (adenosine monophosphate deaminase 3): ISO from CTD; ISO from OMIM; ISO from ClinVar PMID:25741868
